Phenotype: Synovial sarcoma
Species: Homo sapiens
Database: Human Phenotype Ontology gene annotations
Description: A type of mesenchymal tissue cell tumor that exhibits epithelial differentiation, which most frequently arises in the extremities.
Identifier: HP:0012570
Synonyms: Malignant synovioma
Parent terms: is a Soft tissue sarcoma

Genes with this phenotype in their diseases (1):
- SSX1 (SSX family member 1): synovial sarcoma (OMIM:300813)
